# steroid metabolic process

Organism: Candida albicans SC5314
Source: Gene Ontology annotations
Aspect: biological process
Evidence codes: IDA direct assay

The chemical reactions and pathways involving steroids, compounds with a 1,2,cyclopentanoperhydrophenanthrene nucleus.

Genes annotated directly (1):
- EBP1 (Ebp1p): acts upstream of or within, IDA PMID:9760270

Further genes annotated to more specific terms (39):
- ADR1 (DNA-binding transcription factor)
- ARE2 (sterol acyltransferase)
- CAALFM_C200740CA (uncharacterized protein)
- CAALFM_C207440CA (sterol esterase)
- CAALFM_C505360CA (hydrolase)
- CAALFM_CR09110CA (cytochrome-b5 reductase)
- CYB5 (Cyb5p)
- DAP1 (Dap1p)
- ERG1 (squalene monooxygenase)
- ERG10 (acetyl-CoA C-acetyltransferase)
- ERG11 (sterol 14-demethylase)
- ERG12 (mevalonate kinase)
- ERG13 (hydroxymethylglutaryl-CoA synthase)
- ERG2 (C-8 sterol isomerase)
- ERG20 (bifunctional (2E,6E)-farnesyl diphosphate synthase/dimethylallyltranstransferase)
- ERG24 (delta(14)-sterol reductase)
- ERG25 (methylsterol monooxygenase)
- ERG251 (Erg251p)
- ERG26 (sterol-4-alpha-carboxylate 3-dehydrogenase (decarboxylating))
- ERG27 (3-keto-steroid reductase)
- ERG3 (C-5 sterol desaturase)
- ERG4 (delta(24(24(1)))-sterol reductase)
- ERG5 (C-22 sterol desaturase)
- ERG6 (sterol 24-C-methyltransferase)
- ERG7 (lanosterol synthase)
- ERG8 (phosphomevalonate kinase)
- ERG9 (bifunctional farnesyl-diphosphate farnesyltransferase/squalene synthase)
- FLO8 (Flo8p)
- HMG1 (hydroxymethylglutaryl-CoA reductase (NADPH))
- HOS1 (histone deacetylase)
- MCR1 (cytochrome-b5 reductase)
- MVD (diphosphomevalonate decarboxylase)
- NSG2
- SLP2 (Slp2p)
- SLP3
- SMF12 (divalent metal ion transporter)
- TGL99 (Tgl99p)
- UGT51C1 (Ugt51c1p)
- UPC2 (Upc2p)

Identifier: GO:0008202
Synonyms: steroid metabolism
Parent terms: is a lipid metabolic process
Child terms with annotated genes: steroid biosynthetic process (29); steroid catabolic process (1); sterol metabolic process (38)
